Organism: Homo sapiens
Source: Harmonizome dataset PFOCR Pathway Figure Associations 2024
Set type: pathway
Association: protein-pathway associations extracted from figures in published literature
Measurement: association by literature curation

Genes (13):
- ALK (ALK receptor tyrosine kinase)
- AXL (AXL receptor tyrosine kinase)
- BRAF (B-Raf proto-oncogene, serine/threonine kinase)
- EGFR (epidermal growth factor receptor)
- FUS (FUS DNA/RNA binding protein)
- KRAS (KRas proto-oncogene, GTPase)
- MDM2 (MDM2 proto-oncogene)
- MTOR (mechanistic target of rapamycin kinase)
- PIK3CA (phosphatidylinositol-4,5-bisphosphate 3-kinase catalytic subunit alpha)
- PTEN (phosphatase and tensin homolog)
- RB1 (RB transcriptional corepressor 1)
- RET (ret proto-oncogene)
- TP53 (tumor protein p53)

Gene set: PMC10532491__F5
EGFR signal transduction pathway—an overview (modified after [94]) (Pathway Figure Optical Character Recognition, )
Study: PMC10532491
Link: https://pfocr.wikipathways.org/figures/PMC10532491__F5.html
